COL1A2 (Homo sapiens): relations recorded in curated interaction databases

COL1A2 interacts with APP (HPRD) [PMID 7688497]; ARHGAP24 (BioGRID) [PMID 36168627]; BGN (HPRD) [PMID 7852349]; BMI1 (IntAct) [PMID 34316702]; CAMKMT (IntAct/BioGRID) [PMID 26186194, 28514442, 33961781]; CBLL2 (BioGRID) [PMID 33961781]; CCAT1 (BioGRID) [PMID 34431227]; CD36 (HPRD) [PMID 10772928]; CD44 (HPRD) [PMID 1730778]; CD93 (HPRD) [PMID 1377218]; CDK18 (IntAct/BioGRID) [PMID 32707033]; CDKN2AIP (IntAct/BioGRID) [PMID 26496610]; CHMP4B (BioGRID) [PMID 31586073]; COL1A1 (IntAct/BioGRID/HPRD) [PMID 8595806, 18375391, 24981860, 26848503]; COL3A1 (BioGRID) [PMID 24981860]; COL5A1 (HPRD) [PMID 8595806]; COL5A3 (HPRD) [PMID 10722718]; COMT (IntAct/BioGRID) [PMID 26496610]; CYLD (BioGRID) [PMID 27591049]; DCN (HPRD) [PMID 8595806, 9675033]; DISC1 (IntAct) [PMID 31413325]; EGFR (BioGRID) [PMID 28065597]; EIF3F (IntAct/BioGRID) [PMID 32296183]; ERAL1 (IntAct/BioGRID) [PMID 26186194, 28514442, 33961781]; FANCC (IntAct/BioGRID) [PMID 34591612].
COL1A2 interacts with FN1 (HPRD) [PMID 8468356]; FOXO1 (BioGRID) [PMID 24981860]; HDAC1 (IntAct) [PMID 16464847]; HDAC2 (IntAct) [PMID 16464847]; HTN3 (BioGRID) [PMID 26544073]; ITGA2 (IntAct/HPRD) [PMID 2156854, 17485091]; ITGA2B (HPRD) [PMID 11359786]; ITGB3 (HPRD) [PMID 1693626]; KCNIP4 (IntAct/BioGRID) [PMID 26871637, 32296183]; LIG4 (BioGRID) [PMID 22990118]; LOX (IntAct) [PMID 21690299]; LUM (HPRD) [PMID 8595806, 10734230]; MESD (IntAct/BioGRID) [PMID 32296183]; MMP9 (HPRD) [PMID 9878537]; MYC (BioGRID) [PMID 35013218]; MYOC (BioGRID/HPRD) [PMID 16289162]; NTPCR (BioGRID) [PMID 24981860]; P4HB (HPRD) [PMID 10329688]; PAN2 (BioGRID) [PMID 23398456]; PAX3 (IntAct/BioGRID) [PMID 24981860]; PDGFA (BioGRID) [PMID 8900172]; PDGFB (BioGRID) [PMID 8900172]; PPIA (BioGRID) [PMID 33961781]; PPP1CC (BioGRID) [PMID 30344098]; PRNP (BioGRID) [PMID 36543142].
COL1A2 interacts with PXN (BIND) [PMID 15163412]; RAB5A (IntAct/BioGRID) [PMID 26496610]; RFX1 (IntAct) [PMID 16464847]; RFX5 (IntAct) [PMID 16464847]; RNF123 (BioGRID) [PMID 29676528]; RNF144A (BioGRID) [PMID 33961781]; SBF1 (IntAct/BioGRID) [PMID 25659891, 27880917]; SERPINB5 (BioGRID) [PMID 11788595]; SGTA (IntAct/BioGRID) [PMID 25416956, 26871637, 32296183]; SGTB (IntAct/BioGRID) [PMID 26871637]; SHBG (BIND/BioGRID/HPRD) [PMID 15862967]; SIN3B (IntAct) [PMID 16464847]; SMARCD1 (IntAct/BioGRID) [PMID 32296183]; SPARC (HPRD) [PMID 7034958]; TFAP2A (IntAct) [PMID 24835590]; TFAP2C (IntAct) [PMID 24835590]; TGFBI (HPRD) [PMID 12034705]; TIMM44 (IntAct/BioGRID) [PMID 28514442, 33961781]; TMEM44 (BioGRID) [PMID 33961781]; UBQLN1 (IntAct/BioGRID) [PMID 25416956, 26871637, 32296183]; UBQLN2 (IntAct/BioGRID) [PMID 30442662, 32296183]; VCP (BioGRID) [PMID 33961781]; VWF (HPRD) [PMID 3490481]; YAF2 (IntAct/BioGRID) [PMID 28514442]; ZNF16 (IntAct) [PMID 21874239].
COL1A2 interacts with ZWINT (IntAct/BioGRID) [PMID 26496610].
COL1A2 is in a complex with COL1A1 (IntAct) [PMID 1916105, 14681455, 17876790].